# RP3-414A15.10

Organism: Homo sapiens
Source: miEAA, NPInter mature

microRNAs (1):
- hsa-miR-106a-3p
